Short-Limb Skeletal Dysplasia with Severe Combined Immunodeficiency
Homo sapiens, Rat Genome Database disease ontology annotations

Identifier: DOID:9001875
Synonyms: SLSD with SCID; so-called achondroplasia and severe combined immunodeficiency
Parent terms: is a achondroplasia; is a severe combined immunodeficiency
Evidence codes: IAGP association of genotype and phenotype

Genes annotated directly (1):
- KIF7 (kinesin family member 7): IAGP from ClinVar PMID:25741868
